Organism: Homo sapiens
Source: Enrichr library Rare Diseases AutoRIF Gene Lists
Set type: genes associated with a disease
Resource: https://amp.pharm.mssm.edu/geneshot/

Genes (9):
- AFP (alpha fetoprotein)
- ASL (argininosuccinate lyase)
- CFD (complement factor D)
- COIL (coilin)
- FES (FES proto-oncogene, tyrosine kinase)
- RASA1 (RAS p21 protein activator 1)
- SACS (sacsin molecular chaperone)
- SARAF (store-operated calcium entry associated regulatory factor)
- SRI (sorcin)

Gene set: Vein of Galen aneurysm
